Set: GOBP_RESPONSE_TO_GONADOTROPIN
Species: Mus musculus
Database: MSigDB 2026.2.Mm, GO biological process
Description: response to gonadotropin
Exact source: GO:0034698

Members (34):
- Gata4 (GATA binding protein 4)
- Ppargc1a (peroxisome proliferative activated receptor, gamma, coactivator 1 alpha)
- Tgfbr3 (transforming growth factor, beta receptor III)
- Fshr (follicle stimulating hormone receptor)
- Edn1 (endothelin 1)
- Wt1 (WT1 transcription factor)
- Srd5a2 (steroid 5 alpha-reductase 2)
- Epha3 (Eph receptor A3)
- Hsp90aa1 (heat shock protein 90, alpha (cytosolic), class A member 1)
- Por (cytochrome p450 oxidoreductase)
- Epha5 (Eph receptor A5)
- Gclc (glutamate-cysteine ligase, catalytic subunit)
- Npr2 (natriuretic peptide receptor 2)
- Gata1 (GATA binding protein 1)
- Epha8 (Eph receptor A8)
- Ccna2 (cyclin A2)
- Pax8 (paired box 8)
- Inhbb (inhibin beta-B)
- Top1 (topoisomerase (DNA) I)
- Star (steroidogenic acute regulatory protein)
- Akr1c18 (aldo-keto reductase family 1, member C18)
- Ghsr (growth hormone secretagogue receptor)
- Efna5 (ephrin A5)
- Inhba (inhibin beta-A)
- Ednra (endothelin receptor type A)
- Gclm (glutamate-cysteine ligase, modifier subunit)
- Cyp51 (cytochrome P450, family 51)
- Notch1 (notch 1)
- Ctsl (cathepsin L)
- Nsmf (NMDA receptor synaptonuclear signaling and neuronal migration factor)
- Gata6 (GATA binding protein 6)
- Alas1 (aminolevulinic acid synthase 1)
- Pde4d (phosphodiesterase 4D, cAMP specific)
- Lhcgr (luteinizing hormone/choriogonadotropin receptor)
